Relations of Homo sapiens PCLAF in curated interaction databases, through Pathway Commons

PCLAF interacts with ANKFY1 (BioGRID) [PMID 21628590]; ATG16L1 (BioGRID) [PMID 37689310]; BCAR1 (BioGRID) [PMID 33001583]; BRCA1 (BioGRID) [PMID 21673012]; BUD31 (BioGRID) [PMID 21628590]; CAST (BioGRID) [PMID 21263028]; CCND1 (BioGRID) [PMID 21654808]; CDKN1A (IntAct/BioGRID) [PMID 30833792, 33961781]; DLAT (BioGRID) [PMID 21628590]; DNMT1 (BioGRID) [PMID 21628590, 32144273]; E2F1 (BIND) [PMID 12808131]; EPB41L4B (BioGRID) [PMID 33961781]; FANCM (IntAct/BioGRID) [PMID 28514442, 33961781]; FZR1 (BioGRID) [PMID 21700221, 33306668]; HARS1 (BioGRID) [PMID 26344197]; HECTD1 (BioGRID) [PMID 22863883]; HEY1 (BioGRID) [PMID 27129302]; HNF1A (BIND) [PMID 14988562]; HSF1 (BioGRID) [PMID 22863883]; HSPA14 (BioGRID) [PMID 26344197]; IL1R2 (BioGRID) [PMID 33961781]; ING1 (BioGRID) [PMID 16288740]; METTL1 (BioGRID) [PMID 22863883]; NAXE (BioGRID) [PMID 35831314]; NDUFA2 (BioGRID) [PMID 22939629].
PCLAF interacts with NDUFA7 (BioGRID) [PMID 22939629]; NEK7 (BioGRID) [PMID 36736316]; NUMA1 (BioGRID) [PMID 21628590]; PARG (BioGRID) [PMID 21628590]; PCNA (IntAct/BioGRID) [PMID 11313979, 16288740, 21628590, 21700221, 24958773, 26186194 and 4 more]; PNN (BioGRID) [PMID 21628590]; RNF113A (BioGRID) [PMID 35819319]; RNF4 (BioGRID) [PMID 29180619]; RRBP1 (BioGRID) [PMID 21628590]; SART1 (BioGRID) [PMID 21628590]; SPTBN1 (BioGRID) [PMID 21628590]; SQSTM1 (BioGRID) [PMID 33545068]; TAF1 (BIND) [PMID 12808131]; TAX1BP1 (BioGRID) [PMID 33545068]; TERF1 (IntAct/BioGRID) [PMID 32296183]; TMEM259 (BioGRID) [PMID 32738194]; TPR (BioGRID) [PMID 21628590]; TPT1 (BioGRID) [PMID 28846114]; UBE2C (BioGRID) [PMID 33008389]; UBE2O (BioGRID) [PMID 36273042]; UHRF1 (BioGRID) [PMID 32144273, 36458887]; YTHDC1 (BioGRID) [PMID 21628590]; ZC3H11A (BioGRID) [PMID 21628590]; ZC3HAV1L (BioGRID) [PMID 21628590]; ZRANB1 (BioGRID) [PMID 35944360].
PCLAF is in a complex with ING1 (CORUM) [PMID 16288740]; PCNA (CORUM) [PMID 16288740].